Organism: Rattus norvegicus
Source: Gene Ontology annotations
Aspect: biological process
Evidence codes: IBA biological aspect of ancestor; IDA direct assay; IEA electronic annotation; IMP mutant phenotype; ISO sequence orthology; ISS sequence or structural similarity

Genes annotated directly (18):
- Adrb1 (adrenoceptor beta 1): involved in, IMP PMID:18306009
- Arhgap27 (Rho GTPase activating protein 27): involved in, IDA PMID:15147912
- Arhgdib (Rho GDP dissociation inhibitor beta): involved in, IEA
- Arhgdig (Rho GDP dissociation inhibitor gamma): involved in, IEA; IBA
- Arhgef11 (Rho guanine nucleotide exchange factor 11): involved in, IEA; ISO
- Arhgef12 (Rho guanine nucleotide exchange factor 12): involved in, IEA
- Cdc42ep1 (CDC42 effector protein 1): acts upstream of or within, ISO | involved in, IBA
- Cdc42ep4 (CDC42 effector protein 4): acts upstream of or within, ISO | involved in, IBA
- Ednra (endothelin receptor type A): involved in, IMP PMID:16543720
- Eps8l1 (EPS8 signaling adaptor L1): involved in, IBA; IEA; ISO
- Lrrk2 (leucine-rich repeat kinase 2): involved in, IEA; ISO
- Myo9b (myosin IXb): acts upstream of or within, ISO | involved in, IDA PMID:7882973; IEA
- Ngfr (nerve growth factor receptor): involved in, IBA; ISO
- Phactr4 (phosphatase and actin regulator 4): involved in, IEA; ISO
- Pth (parathyroid hormone): involved in, IMP PMID:15476589
- Rhoa (ras homolog family member A): acts upstream of or within, IMP PMID:29453251 | involved in, ISS; IBA; ISO
- Rock1 (Rho-associated coiled-coil containing protein kinase 1): acts upstream of or within, IMP PMID:18332105 | involved in, IEA; IBA; ISO
- Rock2 (Rho-associated coiled-coil containing protein kinase 2): acts upstream of or within, IMP PMID:18332105 | involved in, IEA; IBA; ISO

Genes annotated directly: involved in, ISS; ISO (5):
- Adgrg1 (adhesion G protein-coupled receptor G1)
- Pdpn (podoplanin)
- Rtkn (rhotekin)
- Tax1bp3 (Tax1 binding protein 3)
- Ripor1 (RHO family interacting cell polarization regulator 1)

Genes annotated directly: involved in, IBA (6):
- Cdc42ep2 (CDC42 effector protein 2)
- Arhgap5 (Rho GTPase activating protein 5)
- Arhgap35 (Rho GTPase activating protein 35)
- Nradd (neurotrophin receptor associated death domain)
- C3h15orf62 (similar to human chromosome 15 open reading frame 62)
- Eps8 (EGFR pathway substrate 8, signaling adaptor)

Genes annotated directly: acts upstream of or within, ISO (11):
Bcl6 Celsr1 Hacd3 Mcf2l Nfix Pecam1 Rhog Rhoj Srgap1 Synj2bp Vangl2

Genes annotated directly: acts upstream of or within, ISO | involved in, IEA; IBA (4):
- Arhgdia (Rho GDP dissociation inhibitor alpha)
- Ctnnal1 (catenin alpha-like 1)
- Gna12 (G protein subunit alpha 12)
- Gna13 (G protein subunit alpha 13)

Genes annotated directly: involved in, ISO (6):
Arhgef7 Pin1 Agtr1a Cdh13 Col1a2 Eps8l2

Shown not to apply (1):
Was

Further genes annotated to more specific terms (3):
Was Ntn1 Shtn1

GO term: Rho protein signal transduction
An intracellular signaling cassette in which a small monomeric GTPase of the Rho subfamily relays a signal.
Identifier: GO:0007266
Synonyms: Rho mediated signal transduction
Parent terms: is a small GTPase-mediated signal transduction
Child terms with annotated genes: Cdc42 protein signal transduction (3)
